Abducens nucleus
Mus musculus, Enrichr library Allen Brain Atlas

Set type: genes expressed above or below the brain average in a brain structure
Resource: http://www.brain-map.org/

Up-regulated or higher (301):
Aard, Abhd10, Abhd8, Acad8, Ace, Adamts16, Adh4, Adh5, ADSS, Adss1, Agbl2, Agr3, Aicda, Aldh1a3, Alox12, Ankrd34a, Apba3, Apobr, Apoo, Armcx5, Asb14, Asl, Atad3a, Atp8b1, Bend3,
Bgn, Bivm, Blvra, Bmp6, Bola1, Bpifb1, Bysl, C11ORF24, C11ORF63, C1qb, C20ORF194, C4ORF19, C4ORF51, C9ORF64, Ca5a, Capza3, Casp8, Cat, Catsper3, Ccdc138, Ccdc38, Ccdc61, Ccdc78, Cd80, Cebpg,
Chaf1b, Chrna1, Ckap2l, Clcn7, Cldn1, Cnnm2, Cog5, Col11a2, Cpap, Cpxm1, Crat, Crip3, Crybg2, Csgalnact2, Csta1, Ctrl, Cyp2s1, CYP4F2, Cys1, Cytl1, Dbh, Dcdc5, Ddx47, Ddx59, Cr2,
Dgkq, Disp1, Dmac2l, Dmbx1, Drg2, Dsc2, Ebpl, Egfl8, Ehf, Eif2b3, Eif4ebp3, Elf4, Elovl7, Emx2, Enpp4, Esrrb, Evx1, F10, Fam135a, Fam162a, Fam170a, Fam53c, Fam81b, Fan1, Fbxo33,
Fgf5, Foxa3, Ftmt, Gab1, Gabpa, Gadd45gip1, Galntl5, Gas2l1, Gcc1, Gem, Gfra3, Gfral, Ghrh, Gjb1, Gkap1, Glra2, Gpx2, Greb1l, Grsf1, Hadhb, Hepacam2, Hexd, Hlx, Hmx1, Hpx,
Ibtk, Idua, Ift81, Il7r, Ino80d, Iqch, Isca2, Itga2, Itgad, Kdm4d, KIAA0196, KIAA0391, KIAA1324L, Kif13b, Kif17, Kif26a, Klf6, Krt17, Krt18, Lama1, Lcn9, Lemd3, Lin9, Lipt2, Lrrc47,
Ly6g5b, Mab21l1, Mafk, Marchf11, Mast4, Mb, Mettl15, Mgat4b, Mier1, Mill2, Minar1, Mospd3, Mrpl35, Ms4a5, Msgn1, Msh5, Ndst2, Ndufa3, Neu4, Nfatc3, Nol7, Nsd2, Nsdhl, Oca2, Odf4,
Olig3, Onecut2, Or4n5, Or51i2, Osbpl1a, Osbpl7, Otp, P2rx5, Padi2, pc, Pcdha3, Pde3b, Pdgfrb, Pdlim2, Pdzd7, Pdzk1, Pelo, Pgm3, Phb1, Phox2a, Pitpnm3, Pkd2l1, Plaat5, Plac8, Plekha8,
Pnma5, Pnpla5, Pold4, Ppid, Ppy, Prdm5, Prodh2, Prpf40b, Pstk, Pygm, Rab11a, Rab22a, Rag2, Rasgrp3, Rassf6, Raver1, Rbl2, Rel, Rfxank, Rhag, Rln3, Rnf222, Rps17, Rtl4, Sacm1l,
Sall3, Scap, Scaper, Scara5, Sdad1, Sema3b, Senp5, Serac1, Serpinf1, She, SIGLEC8, Siral2, Slc18a3, Slc28a3, Slc2a1, Slc35b1, Snrpd3, Snx32, Sostdc1, Sox13, Spmap2, Srp68, Stard10, Sycp2, Syt4,
Taar5, Tab3, Tada2b, TAZ, Tbata, Tc2n, Tcn2, Tgif1, Thumpd2, Tjp3, Tln1, Tm9sf4, Tmc4, Tmco1, Tmem176b, Tmem192, Tmem225, Tmem61, Tmem67, Tmem72, Tmem89, Tmtc3, Tnfsf13, Tonsl, Tpo,
TRIM6-TRIM34, Trim66, Trip11, Trpv1, Tspan32, Tyw3, Ugcg, Usp39, Usp40, Usp54, Vldlr, Wdr17, Wrap53, Xrra1, Zcwpw1, Zfp112, Zfp2, Zfp276, Zfp622, Zfp786, ZNF180, ZNF454, ZNF585A, Znrd2, Zscan30,
Zup1

Down-regulated or lower (300):
A1cf, Aadac, Abcb4, Acot12, Adam2, Adamts8, Adra2c, Agpat1, Agxt, Alg3, Alkbh7, Angel1, Ankrd23, Ap4e1, Arhgdia, Asb17, Asrgl1, Atf7ip2, Barhl1, Batf3, Bik, C10ORF32, C11ORF49, C11ORF54, C11ORF84,
C11ORF85, C11ORF94, C12ORF45, C14ORF39, C16ORF70, C16ORF93, C19ORF25, C1ORF123, C1ORF56, C2ORF47, C2ORF49, C2ORF50, Cabyr, Cbx2, Ccdc7a, Ccdc86, Ccl1, Ccnl2, Ccr5, Cd53, Cdx1, Ceacam19, Cenpe, Cep290, Cep57l1,
Chrng, Chst9, Cidea, Cidec, Cimap1c, Cinp, Ciz1, Clca2, Clhc1, Cog8, Col7a1, Coq10b, Coro1a, Cpt1b, Cr1l, Crls1, Cryba1, Cryz, Csf3, Ctps2, Cxcl13, CYP2C9, Dbf4, Dcaf1, Derl2,
Hrh2, Dhx33, Doc2b, Edn2, Efna1, Eif4ebp2, Enpp3, Erich1, Erlec1, Erp44, Esrp2, Etv2, Etv4, Extl3, F2rl1, Fam110a, Fam20a, Fam32a, Fam89a, Fancb, Fancd2, Fbxo48, Fcna, Fcrl1, Fgd6,
Fgl2, Fiz1, Fmo2, Foxo1, Foxs1, Galnt13, Garin5b, Gdf6, Get4, Gimap6, Golga4, Gp9, Grhl1, Gstcd, Gtf2a1, Gtf3a, Gucy2c, Hacd4, Hltf, Hoga1, Hormad2, Htr6, Htra3, Htra4, Hydin,
Icam2, Icos, Id4, Ifrd1, Igsf9, Il12a, Il23a, Il23r, Itgb3bp, Jrk, Kcne5, Kcnu1, Kctd13, Kif18b, Kif2c, KIF4A, Klhdc4, Krt15, Krt8, Lcn12, Ldb2, Lect2, Lhx2, Lhx6, Lipg,
LOC728637, Lrrc8b, Lsm2, Mageh1, Map3k15, Mark3, Mc2r, Mcoln2, Med25, Mei4, Mettl22, Mfap2, Mmp13, Mob3a, Mgat1, Morc1, Mpp3, Mri1, Pip, Mtx1, Mynn, Myoz1, Naa35, Nans, Napepld,
Nat14, Ncan, Ncaph, Nedd4l, Nemp1, Neto2, Nkg7, Nme3, Nmt2, Nop16, Nox4, Nrk, Nup50, Nxnl1, Olah, Or10s1, Or4b1, Or4q3, Or52b2, Or5a1, OR7C1, OR7C2, Osbpl10, P4ha3, Pcdhb3,
Pcdhgb2, PCDHGB3, Pcdhgb5, Pcdhgb6, Phtf2, Pirb, Pitx2, Piwil2, Pla2g15, Plekhf1, Plscr1, Plxnc1, Pms1, Polr2h, Polr3f, Ppef2, Proc, Prrt4, Prss23, Rab17, Rab38, Rad51c, Rasl10a, Rbp3, Rbpjl,
Rcn3, Rgmb, Rlbp1, Rnf2, Rnpc3, Rpap2, Rpe, Rrp9, Rsl24d1, Sack1e, Satl1, Sds, Scamp2, Scn3a, Sdhaf4, Sfxn2, Sgce, Sh3tc2, SI, Sil1, Slc19a3, Slc25a41, Slc30a1, Slc35d3, Slc3a1,
Smc4, Smc5, Smtnl1, Snrnp70, Sobp, Socs6, Spam1, Spata2l, Spint1, Ssr3, Svbp, Syngr4, Sytl4, Tas1r1, Tbc1d10a, Tcea1, Tceal7, Tecpr1, Tesk2, Tex101, Tgm4, Timm17b, Tinagl1, Tlcd4, Tmem164,
Tmem202, Tom1, Tomm40, Tpd52l1, Traf1, Trdmt1, Ttc22, Ttc8, Twf1, Ube2i, Ung, Usp26, Utp23, Xpo1, Xrcc4, Yipf4, Yipf7, Zbtb35, Zc3h10, Zfand2b, Zfp422, Zfp638, ZNF384, Zpld1, Zswim3
